# abnormal eyelid aperture

Organism: Mus musculus
Source: Mouse Genome Informatics, Mammalian Phenotype annotations of single-gene genotypes

any anomaly in the normal distance from one eyelid to the other, or closure of the eyes

Genes whose perturbation gives this phenotype (10):
- Usp1 (ubiquitin specific peptidase 1): Usp1<tm1b(KOMP)Wtsi>/Usp1<tm1b(KOMP)Wtsi>
- Spns2 (SPNS lysolipid transporter 2, sphingosine-1-phosphate): Spns2<tm1a(KOMP)Wtsi>/Spns2<tm1a(KOMP)Wtsi>
- Tgfa (transforming growth factor alpha): Tgfa<tm1Unc>/Tgfa<tm1Unc> PMID:8477445
- Ehd1 (EH-domain containing 1): Ehd1<tm1.2Haba>/Ehd1<tm1.2Haba> PMID:20359371; Ehd1<tm1a(EUCOMM)Wtsi>/Ehd1<tm1a(EUCOMM)Wtsi>
- Prkch (protein kinase C, eta): Prkch<tm1Cda>/Prkch<tm1Cda> PMID:12750259
- Ptk7 (PTK7 protein tyrosine kinase 7): Ptk7<chz>/Ptk7<chz> PMID:20704721
- Slc39a13 (solute carrier family 39 (metal ion transporter), member 13): Slc39a13<tm1Thir>/Slc39a13<tm1Thir> PMID:18985159
- Sfn (stratifin): Sfn<Er>/Sfn<Er> PMID:6374282
- Slx4 (SLX4 structure-specific endonuclease subunit): Slx4<tm1a(EUCOMM)Wtsi>/Slx4<tm1a(EUCOMM)Wtsi> PMID:21240276
- Kat14 (lysine acetyltransferase 14): Kat14<tm1a(KOMP)Wtsi>/Kat14<tm1a(KOMP)Wtsi>

Further genes annotated to more specific terms (49):
Idua Irx5 Sirt6 Ctnnb1 Fbxo11 Ubac1 Ptpn2 Eda Dlk1 Chd7 Smoc1 Rara Rab3gap2 Rarg Thbs1 Clec16a Dmac2l Dsc2 Slc20a2 Fgf10 Ubl7 Barx2 Cyb561 Soat1 Alkal2
Foxp3 Sirt1 Plekha5 Frmd6 Inhbb Chrna3 Rarb Gas1 Cdo1 Neurod2 Atp11a Ctsa Rnf168 Kntc1 Edaradd Msx2 Ikzf2 Prmt3 Scd1 Zbtb5 Grm1 Fras1 Rfxap E330023G01Rik

Identifier: MP:0003671
Synonyms: abnormal eye lid aperture; abnormal eyelid opening
Parent terms: is a abnormal eyelid morphology
Child terms with annotated genes: narrow eye opening (50)
